REC8
Homo sapiens, Harmonizome dataset Pathway Commons Protein-Protein Interactions

REC8 meiotic recombination protein. This gene encodes a member of the kleisin family of SMC (structural maintenance of chromosome) protein partners. The protein localizes to the axial elements of chromosomes during meiosis in both oocytes and spermatocytes. In the mouse, the homologous protein is a key component of the meiotic cohesion complex, which regulates sister chromatid cohesion and recombination between homologous chromosomes. Multiple alternatively spliced variants, encoding the same protein, have been found for this gene. [provided by RefSeq, Jul 2008] (NCBI Entrez Gene Database, 9985)

Link: http://www.ncbi.nlm.nih.gov/gene/9985
Set type: interacting protein
Association: protein-protein associations from low-throughput or high-throughput protein-protein interaction data
Measurement: association by data aggregation

Genes (15):
BAG2, SMC1A, AARSD1, MLF2, SYCP3, CACYBP, MLF1, STIP1, SMC1B, SGTA, STUB1, BRCA1, SMC3, ATR, PSMD2
